Transcription factor: ZNF677 (zinc finger protein 677)
Species: Homo sapiens
Database: ChEA3 tissue library, osteoblast
Content: genes co-expressed with the factor in samples of this tissue

Co-expressed genes (300):
RNF170 SERINC1 CCPG1 SCRN3 ZNF397 AKTIP ZNF846 DYNC2LI1 EMC2 NEK1 C18orf32 PLA2G12A RAB22A VTI1B TCTN1 ARMCX3 ALG13 IFT74 GGPS1 IL1RAP ZFYVE21 ZNF585A IDS ZNF667 PREPL
CAMK1D ZNF605 STX7 SERPINI1 ITGBL1 USP12 ZNF83 RP11-49C9.2 ZNF470 PCDHB13 ZNF320 FAM8A1 CFAP70 ZNF10 TAPT1 ZNF415 VAMP4 JAKMIP3 CH507-9B2.9 ZNF84 ZMYM6 SLC35A1 RCOR3 RRM2B ZNF559
SLC30A4 MMAA ARL14EP USP25 ZMAT3 SEC62 NAALADL2 FRA10AC1 ANK2 GPLD1 YIPF6 PDCD4 IFT80 ARMC10 SH3YL1 SMIM14 ZFP90 MYO6 ZNF347 PLEKHA1 SPPL2A LRRC37BP1 ZC3H12B KIAA1671 GOLGA6L5P
DDR2 ZFP28 CHPT1 ARHGEF37 NALCN FGF14 CHMP2B RGS11 RCAN2 CLIP1 CEP126 ZFP2 RNF103 TLL2 ARL6IP5 DCUN1D1 UBE2F ZNF529 ZFP14 ZNF875 ORMDL1 LRRC37A3 TSPAN3 EIF4E3 ITM2B
ALDH5A1 NME5 GNPDA2 CTD-2623N2.3 RAB21 SPTBN4 BORCS7 PCDHB14 ZNF706 PLCE1 EPM2A SEL1L CEP63 ZNF181 RALGPS1 MEGF9 SESN3 RNF11 RP11-30L15.4 TNS4 SLC12A1 PRMT2 IFNAR1 ITFG1 LMBRD1
ATOSA SH3BP5 PJVK ZNF577 FAM13B KIF3A TMEM170B AHCYL2 SENP7 RNPC3 RP11-96C23.11 NT5C2 GS1-124K5.10 ZNF585B RNF13 RNF146 CCNDBP1 PDZD7 TLK1 BMS1P3 CLCC1 ZNF880 ARID4A ARRDC4 SCP2
MIGA1 ZNF528 LZTFL1 PLXDC2 RP11-266K4.1 ZNF404 CTSO RWDD4 RCBTB2 CYP2E1 MFAP5 AMACR FGF7 GRAMD2B NEGR1 EPX WASL CPQ KLF8 FAM20B SIPA1L1 TMEM106B TCEA1 ISCA1 UBE2D4
RMDN1 FOXC1 HIBCH ZCWPW1 CCND2 SPIN3 NDFIP1 ATP6AP2 CARF TRAM1 MDGA1 SLC30A1 RAB40B ODR4 RSPH3 INSIG2 TUBE1 KLHDC1 NADK2 ZNF540 TPD52L1 COPZ2 TMEM50B TAS2R5 CTXN2
AGGF1 FEZ1 IGFBP5 ZNF461 DPY19L4 ZNF302 PPIP5K1 GLRB MICU2 ANKRD6 COL14A1 GOLGA8N TCAIM ZNF329 RNF130 CCDC39 CATSPERE DAPK1 SAXO4 AC074141.3 PTPRM NEO1 OXR1 LYRM7 SLC35B3
ZNF626 TRPC1 KRT16 LRP2 CEP290 CDADC1 RP3-454G6.2 ZSCAN30 HEATR5A ANXA1 FBXL17 TBCEL ZNF135 NAB1 BAG2 TOB1 POLN ERCC6 NBPF12 FBN1 GABPA LAMTOR3 AC006509.7 TMEM50A IQSEC1
DRC11 ERICH2 BMI1 ZNF570 NDUFA5 INSYN1 BBS2 GOLM2 WWTR1 ZFP82 HGSNAT FAM90A11 POLI SUMF1 GINM1 DBT RHOT1 ABCA3 SERINC3 RTN3 IFITM10 TMEM9B ADCY2 DISP1 ZNF610
DOK6 METTL14 ETFDH USP6 UBE2B TRAPPC6B CYP4X1 PEAK1 THEM5 HECTD2 RASSF2 RP11-73B2.6 FAM161B PPP1R3C ATG12 NAPEPLD KIAA0232 MPPE1 OLFML2A ZNF583 COL8A2 RP11-295K3.1 KRABD5 ALDH1L2 TERF1
